# Field CA3, stratum oriens

Organism: Mus musculus (genes given as human orthologs)
Source: Harmonizome dataset Allen Brain Atlas Adult Mouse Brain Tissue Gene Expression Profiles
Set type: tissue
Association: gene-tissue associations by differential expression of gene across tissues
Measurement: gene expression by in situ hybridization

High expression (545):
ARHGEF26, AK4, STIM2, NPY2R, KCNQ2, KPNA3, CAMK1D, NSMCE3, ACSL4, ARHGEF25, DOCK4, NRP1, DLAT, ADORA1, CLSTN2, ZFC3H1, LNX1, COX7A2, FGFR1OP2, RAB3IP, RAPGEF2, MCU, HMCES, COQ8A, OGFRL1,
KIF1C, TOMM34, CCBE1, BORCS5, CHST11, TMEM9B, LRRN2, RNF182, NECTIN3, SNX2, PKP2, PHYH, CDC26, LATS2, ANXA7, ZNF706, PTPRG, CTTN, FYN, EFNA3, MYCL, ALAS1, PORCN, TSPAN3, CALR,
IFNGR2, FLAD1, SORT1, FER, ORAI2, MAPK1, KLK8, TGFB2, ARPC5, SOCS2, NR4A3, DNAJA4, NPTX1, BOK, AQP11, EIF4G1, PFKL, TIPE3, PPIB, ABCE1, WFDC2, ARHGAP39, SLC9A2, MAS1, EHD3,
RPL22, LPL, MYO5B, MRPL11, RMC1, FKBP8, KLHL2, PRKAG2, ST6GALNAC2, PEBP1, SPINK8, POLR2G, CPEB1, ARL1, TMEM106B, CHST2, TELO2, PEAK1, PRKCA, FOXN2, SLC44A5, FAAH, AOPEP, QTRT1, VPS26C,
PLXNA1, SRPK1, SLC36A2, GOLGA2, PTP4A2, GABRA2, ENSA, TMEM98, PMM1, VPS35, TIMM29, SEMA3E, TM9SF2, FBXW4, SHISA6, THYN1, SEPTIN9, UQCR11, RAB5IF, SMOC2, SLC4A7, ATP5F1D, DR1, MBLAC2, ADAM15,
MCTS1, CPNE2, LY6E, AKAP13, RPL7, ATP6V1D, SLC75A1, CSNK2B, COMMD1, PCDH20, PDLIM5, WBP11, KIAA1191, DPH1, ZXDC, FBXO11, CA12, RAB10, NEU1, NT5DC3, PABPC1, AMPH, GABRB3, RNFT2, FRZB,
TMED9, C2CD5, KLHL26, SLC9A4, SFMBT1, MIMS2, MINDY3, HABP2, CD8A, ARF3, PAQR9, SIPA1L3, ATP5PD, NELL2, NARS2, SKIC2, DRAP1, EPHA4, RPS6KB1, DERL1, AK5, MEGF9, CLIP1, ADRA1D, FOXG1,
SH3BP5, PPFIA2, TMEM248, GSPT1, ZDHHC23, CPNE4, ATL3, CHRD, SNTA1, MMD, TNRC6C, COG4, HAGH, IPO11, CSTF2T, RCHY1, WSB2, RERG, SDHA, CALHM5, IFI35, SDHB, CFAP45, SERBP1, AFDN,
GRIK4, AP1S2, DHX33, UNC5C, HK1, CHRNA7, CDH9, SLC35F3, SETD3, HDAC1, CRMP1, TXNL4B, ECHDC2, TNPO2, HNRNPAB, SRSF6, NUMBL, SLC16A2, ATP13A3, TPRG1, ZNF277, CDC42SE2, LGI1, ZER1, SNF8,
SLC25A22, COL4A1, MGAT4A, ZAP70, NETO1, ABI1, GALNT17, SF3B3, QRICH2, ENO1, TMEM72, ARF1, ANXA11, MICU1, MRPL53, TAB2, EIF4A1, POMGNT1, MMD2, LAPTM5, TSPAN33, MCUR1, MED29, NFKBIZ, CBL,
SRA1, CAMSAP2, PRLR, SDHC, DNAJB11, GPC1, HTR3A, NRIP3, ARSB, NGF, KCTD4, SUSD6, NDC80, LGALS3BP, LCMT1, RECQL4, CERS1, COMMD3, CACNG8, PRRC1, STARD13, YEATS2, WDR7, KSR1, RBM22,
UBE2G2, ITM2B, U2AF2, TRPV4, FKRP, ISLR2, ITGBL1, PCNX1, NAA35, SLC2A6, TDRD5, TNS3, CSNK1A1, PCGF6, POPDC1, BCL9, CNTN1, ARPC2, TXNDC15, LCLAT1, MRPL36, TSC2, ECRG4, KCTD12, GABRA5,
CTDNEP1, RMND5B, TBC1D7, CCND2, PDIA3, NFU1, PDZD11, OCIAD2, MLEC, IPMK, ARL15, AHDC1, ADD1, MAPK8IP2, FAM13C, MUS81, PRSS35, ARID1B, CPNE7, ITGA7, NEK1, ASCC2, KBTBD2, IPO7, AP2A2,
CDK7, NOCT, ENOPH1, MTFP1, DENND2B, COL4A2, PLPPR1, NPC2, IL1R1, PPM1E, TMEM8B, GNPTAB, ELK1, SENP3, ROCK1, SLC26A4, TOR1A, RAB6A, KCNJ13, AP3D1, CPA3, FAM220A, P2RX7, DARS1, GSE1,
RABGAP1L, PRR32, KIFBP, DHRS7B, ZEB2, BOP1, FOXK1, DCTN2, KCTD6, CYB5R4, CLDN2, SLC25A23, ISCA1, TRHDE, PKM, CPT1C, JAGN1, CLBA1, DPP8, OCA2, TAX1BP1, CHLSN, SLC31A1, MAPK7, ZNF551,
PCLO, SLC13A4, GGH, NDUFAF4, SOSTDC1, ACTR3, CLOCK, GALNT18, CIDEA, ADCY9, CRIM1, SSNA1, DGKE, EXOC4, SPATS2, SPNS2, NEUROD6, CHCHD5, TAGAP, KDM7A, RPS14, AGTPBP1, TENT4A, PARP1, NT5M,
GDAP1L1, ZNF672, CDK14, MRTFA, ARHGAP42, PFN1, PIP5K1A, IQGAP2, BRAF, GRINA, RAP1B, TMEM116, ARL8B, IP6K1, LMAN2L, LOC100652824, MRPL30, TUBGCP2, HNRNPUL2, WDR54, NXT1, PXDN, SLC1A1, PLAGL1, MYLK3,
ACE, GGT7, PLPPR4, ACOX1, ZFAND3, TMEM263, SKIC8, WDR5, SEC13, XPO5, ST13, CRYM, IMP3, SNN, RNF128, RETREG3, CPNE6, AP1S1, TNFRSF25, AP3S1, ABHD12, FRAT2, TM9SF3, ACSS1, UNC5A,
RRS1, CNIH2, SV2B, SLC12A2, OTUD4, SLK, GPATCH1, TENT4B, SPOCK1, SNX10, UXS1, LRRC8D, RNF167, RPS6KL1, ANKRD12, HSBP1, GNAQ, FBXL8, SCTR, CORO2B, PIH1D1, CRLF1, FLOT1, BRAP, SH3GL1,
SLC50A1, GRIA1, ABHD17C, HPS6, SFSWAP, GPKOW, STUM, MPV17, ERN2, SYN2, TCN2, QSOX2, UBE2B, SND1, AQP3, MFSD11, MPDZ, CNKSR2, CS, WFIKKN2, RLF, FGF13, AMN1, FAM107A, GPR161,
LHPP, FAM32A, MFRP, KLHL27, GADD45A, CSNK1G3, RAB24, UHRF2, TRPS1, ORMDL2, MPST, DGKB, OLA1, CDH11, ITM2C, RPL31, RTP4, SPIN1, SLC25A51, TTR, MMP17, MRPS24, NID2, FBXW11, DYRK2,
RELCH, RGS11, IL16, METTL24, CYC1, NFIB, CSNK2A1, MPP3, BZW1, SGIP1, AMZ2, PSD3, DNAJC16, OVCA2, HSD17B4, MRPL48, DNAJA1, PPP6R3, SCIN, ACKR3

Low expression (584):
TCF21, GPR153, SOX17, GPR139, PAX3, APOA1, CPSF4L, MRGPRD, MEI1, ADCY7, GRIP2, SPAG11B, IL22RA1, KLHL25, PADI4, FHIT, IMMP2L, R3HDML, SLC22A2, IGFBPL1, FKBP6, PMCH, NR2F2, NKAIN3, GALNT12,
DTYMK, KCNH2, GDPD3, ASB15, AXDND1, MBOAT1, ASB9, MMP1, DTX1, EBF2, KLHL1, PACC1, PTF1A, PTPRH, OR13J1, SLC12A3, NT5E, WDFY4, SAMD3, IL33R, LOC100505478, HNF1A, GHRH, KCNH8, ART1,
BPI, MBD3L1, TMEM65, NOVA1, GIPC2, GHRL, MYOT, LANCL1, FFAR2, GPR65, LRIG3, KRT26, LSM12, BRCA1, SFTPC, GCNT2, SOX6, NMUR2, CCL1, CTNNA3, FGF23, CER1, OTX1, DNLZ, KCNT1,
ADAM7, CSN2, MAT1A, VEGFB, ILDR1, GP1BB, ARRB1, SACK1B, NCAPG2, PACSIN2, MYO1F, GBX2, FGG, F2RL2, ZNF595, CYP7A1, NRG2, INHBE, HCAR2, SLC26A5, IL17RC, ARHGEF10L, CDKN1A, SAMD11, MEIS3,
NUDT4, PRF1, PJVK, PPP3R2, SLC8A3, HOXC6, SEMA3A, ABHD10, BLVRA, HES3, GNAT2, TRAF5, ABCC12, SPATA9, HAND1, P2RY2, ADISSP, TM9SF4, MAB21L1, FRS3, ASTN2, PLAC8, GMNN, IMPDH1, LGR5,
SPACA3, DKK4, CSDC2, TSPAN32, FLII, TRIM66, ERG, MINAR1, MS4A8, SLC67A1, GPX5, CLEC1A, UNC45B, FHOD3, GPHA2, NSUN3, TGFB1, SCAPER, BMX, FZD6, RFX1, HSPA13, VWA8, DENND2C, GATC,
TMEM185A, CNGB3, HLX, FGF12, TNFRSF14, CEACAM20, TNNI3K, LMAN1L, GK2, TPO, PKIB, HGD, PILRA, HMGB4, RRM1, LOC81691, GRTP1, BCL2, XPNPEP2, SESN3, ACP7, WT1, ING5, GRIA4, CRYBA2,
TAS2R41, FIGN, ZNF511, APOA5, CCL17, DNMBP, MYH7, MACROH2A2, PKP1, FXYD4, DMBX1, CHAF1B, IRF7, GPR75, CDH7, PTGFR, KRT14, ZFP64, AGAP1, APC2, CPTP, GOLT1B, HLF, GDF15, ABCB11,
POPDC2, MEOX2, SLC24A1, DISP1, SERPINA12, RDH12, RDH16, CACNG4, SYN3, BARHL2, ATOH1, GP6, IGSF9B, SLC10A2, CD48, GRM8, RND1, SKAP1, NUDCD2, FIGLA, ZNRF1, CYTIP, NTM, RNASE9, C1D,
PRAP1, HOXD9, SLC12A1, PHOX2B, SATB1, SETBP1, BMP10, BTG4, HIRIP3, HMMR, CNTN6, ETNPPL, ABCC9, SPINT4, ARID1A, NUDT18, ADORA3, IRGC, ETV6, PAX7, SERPINA11, SELP, RAC2, SCNN1G, LHFPL3,
GPR82, PTN, CMC1, TFPI, HIP1R, PRIMPOL, CNTN5, RCAN2, HSF4, WIF1, SCGB3A2, ZBTB7B, CCDC17, LIMS1, NEU2, MCPH1, ACAP1, MAGEA11, PEAR1, CD79B, CATSPER3, CDK15, SLC25A43, HOXB13, PKMYT1,
NOD1, HCRTR2, ARHGEF15, CDK18, IFNAR1, EVL, ZNF449, FAM219B, TEX47, DBP, RINL, IL36R, CRHR1, CTF1, UBD, XIRP1, SLC40A1, SPATA31F1, CD180, KLF1, LHX5, ITGA9, RIPPLY3, GLIS1, DMAC2,
MYC, PIGZ, PNLIP, GLI3, PTCHD1, ALMS1, BEND5, DNAJC19, RHAG, HMX1, ZMIZ1, SCP2D1, CLEC7A, NR5A1, VILL, GUSB, SEPTIN10, ELMOD2, GPER1, ANKRD34C, MAPK6, CRISP2, ABCB7, DPYS, VEZF1,
NFKB2, KCNJ8, CA8, ANGPTL3, DEPTOR, IGBP1, CDYL2, MAB21L2, NRL, ZNF598, SCN10A, ACSBG1, TDRD6, CATSPER2, RELB, ART5, KYAT1, ATP10A, DCAF12L2, NFATC2IP, FBXO17, UTS2, OSER1, ALKBH4, HHATL,
KCNN3, GABRR1, CPA6, HOXA4, SAXO1, IER3, NOC3L, GGCX, NDUFA12, RAB29, WWOX, PAIP2B, RAP2C, MYL9, ADAMTS5, CCIN, ALDH3A1, ZNF689, MAPK12, PPP4R1, KAT2B, ACSM4, MICAL3, TES, TMEM163,
XIAP, FZD10, ESYT1, ADH4, GATA1, MMRN2, ALDOB, FNDC11, MRM3, GABRA3, ADAMTS16, CDH18, PNMA5, LIPM, FTCD, ALG14, LIMS2, OPN1SW, FAM217B, PIP5KL1, GFRA3, BMAL1, GJB3, ZSCAN10, SLC35F4,
PRSS50, GALNT13, NPB, TMEM39A, CLDN12, GOLT1A, IRAK3, RXFP2, YARS2, CWH43, P2RY14, ATXN1, DNAAF9, NDUFS6, LPIN1, SLC10A7, GPR6, SPATS1, TGM6, IL1B, GPR55, ZNF385A, CDC25C, PCSK9, GBP3,
S1PR2, KCTD8, PCDHB12, CBLN3, SPTLC2, NKG7, CPNE3, FAM180A, GNG4, AGBL2, RIMOC1, CACNA2D2, GPR119, CFAP20DC, SLC18A3, E2F1, KIF5A, ELMO1, SLC35F2, PHAX, KLK3, KMT2A, HES5, XKR6, ZNF839,
CHGA, BCL10, ADAMTS2, CHIC2, BNIP3L, PTPN18, SLPI, DNAJB4, CES5A, GHRHR, FABP12, CPVL, UTRN, OBI1, SHH, HJV, ISG15, CSN3, LY96, TMEM121, OXT, ARID5B, CMTM4, NLRC4, MBNL1,
PLCB4, WDR31, KLF7, CCDC116, CLEC10A, ADGRG2, TREX1, POT1, SPINK5, NEU4, GABRP, CDH20, IGSF6, FSD1, P3H4, HIKESHI, SLC6A18, TACR3, POLR3B, PENK, NTSR2, MSL3, DDHD1, GRK5, ABHD11,
LRRC10, BTC, TSC22D1, KAZN, IGF1, MIB2, EMC8, LMLN, TLR2, MTBP, SLIRP, GATA2, DDT, CPA4, SPATA16, LOC101929327, PIK3C2B, CDC42EP3, CRLF2, PLEKHS1, NPC1L1, PHACTR4, AHRR, TNFRSF11B, CCR3,
ACRBP, ATG4A, RASAL3, SGO2, FAM209B, COL24A1, KLHL18, DNAAF6, DNA2, SIT1, NYNRIN, ASIC1, UBASH3A, CASP4, MAP3K20, ZBTB7A, SPDEF, POLD1, AMHR2, RGS19, SLC9A5, ARHGAP36, STARD6, CARF, CDC25A,
OR52D1, PRR5L, SOX15, BHMT2, TNNI3, RIMS3, TLR7, TMEM41B, GNGT2, COL16A1, TMCO5A, NFATC3, EIF3F, DNAJB9, TMEM240, NEUROD4, STX1B, TBXA2R, DRC4, MID2, DUSP22, ZSCAN29, GSTCD, IGSF3, CLEC1B,
NXPH4, BBC3, PSMG2, CNNM1, CLEC4M, HTT, LRIG1, NUDT15, SCNM1
